Gene set: PMC6973177-Table 2.XLSX-LPS Interindividual differences-Unnamed 5 IRF6
Species: Homo sapiens
Database: Enrichr library Rummagene transcription factors
Study: PMC6973177
Set type: gene sets mined from supplementary tables of open-access papers
Resource: https://rummagene.com/

Genes (48):
SDHB, RPRD1B, SIRPB1, SH2D5, SLC47A1, FARSB, PROM1, DCXR, BAX, SEC23IP, WASHC2C, HCFC1, SIRPG, VPS37C, DMTN, ECHDC1, HIKESHI, ARID1B, DCUN1D1, DHX58, WDR44, RHEB, PSIP1, ALAD, PSMC1,
ZNF207, EIF4G2, TBCC, ENSA, TMEM128, CALCOCO1, SEPTIN11, ATP2B1, WASHC2A, PPP1R18, GNS, CPNE6, DNASE1L1, AAMDC, IWS1, ACTBL2, GLYR1, SLC47A2, RPS4X, IPCEF1, UBE2H, LST1, EEA1
